# hypertrophic cardiomyopathy

Organism: Danio rerio
Source: Alliance of Genome Resources disease annotations
Evidence codes: IEA electronic annotation; TAS traceable author statement

An intrinsic cardiomyopathy that is characterized by abnormal thickening (hypertrophy) of the heart without any obvious cause.

Associated genes (118):
- ankrd1a (ankyrin repeat domain 1a (cardiac muscle)): implicated via orthology, IEA based on ANKRD1 (Hsa)
- pkd1a (polycystic kidney disease 1a): implicated via orthology, IEA based on Pkd1 (Mmu)
- ankrd1b (ankyrin repeat domain 1b (cardiac muscle)): implicated via orthology, IEA based on ANKRD1 (Hsa)
- tnni2a.2 (troponin I type 2a (skeletal, fast), tandem duplicate 2): implicated via orthology, IEA based on TNNI3 (Hsa)
- capn2b (calpain 2, (m/II) large subunit b): marker via orthology, IEA based on Capn2 (Rno)
- ephx2 (epoxide hydrolase 2, cytoplasmic): marker via orthology, IEA based on Ephx2 (Rno)
- mtpn (myotrophin): implicated via orthology, IEA based on Mtpn (Mmu)
- tnni2a.4 (troponin I type 2a (skeletal, fast), tandem duplicate 4): implicated via orthology, IEA based on TNNI3 (Hsa)
- cs (citrate synthase): implicated via orthology, IEA based on CS (Hsa)
- cox6b2 (cytochrome c oxidase subunit 6B2): implicated via orthology, IEA based on COX12 (Sce)
- vclb (vinculin b): implicated via orthology, IEA based on VCL (Hsa)
- map3k7 (mitogen-activated protein kinase kinase kinase 7): marker via orthology, IEA based on MAP3K7 (Hsa)
- cyp4f3 (cytochrome P450 family 4 subfamily F member 3): marker via orthology, IEA based on Cyp4f4 (Rno), Cyp4f5 (Rno)
- tnnc1a (troponin C type 1a (slow)): implicated via orthology, IEA based on TNNC1 (Hsa)
- ucn1 (urocortin 1): marker via orthology, IEA based on UCN (Hsa)
- adgrl4 (adhesion G protein-coupled receptor L4): marker via orthology, IEA based on ADGRL4 (Hsa)
- si:dkey-239j18.2 (si:dkey-239j18.2): implicated via orthology, IEA based on CTSL (Hsa)
- mybpc3 (myosin binding protein C3): implicated via orthology, IEA based on MYBPC3 (Hsa)
- myh7 (myosin heavy chain 7): implicated via orthology, IEA based on MYH7 (Hsa)
- myh7ba (myosin, heavy chain 7B, cardiac muscle, beta a): implicated via orthology, IEA based on MYH7B (Hsa)
- cyp1b1 (cytochrome P450 family 1 subfamily B member 1): marker via orthology, IEA based on Cyp1b1 (Rno)
- tnni2b.2 (troponin I type 2b (skeletal, fast), tandem duplicate 2): implicated via orthology, IEA based on TNNI3 (Hsa)
- dnmt1 (DNA methyltransferase 1): marker via orthology, IEA based on DNMT1 (Hsa)
- ahr1a (aryl hydrocarbon receptor 1a): implicated via orthology, IEA based on Ahr (Rno)
- ighd (immunoglobulin heavy constant delta): marker via orthology, IEA based on IGHE (Hsa)
- csrp3 (cysteine and glycine rich protein 3): implicated via orthology, IEA based on CSRP3 (Hsa), Csrp3 (Mmu)
- bcl2a (BCL2 apoptosis regulator a): marker via orthology, IEA based on BCL2 (Hsa), Bcl2 (Rno)
- cd36 (CD36 molecule (CD36 blood group)): marker via orthology, IEA based on Cd36 (Rno)
- cyp1a (cytochrome P450, family 1, subfamily A): marker via orthology, IEA based on Cyp1a1 (Rno)
- dspb (desmoplakin b): marker via orthology, IEA based on DSP (Hsa)
- igf1 (insulin like growth factor 1): marker via orthology, IEA based on IGF1 (Hsa)
- icam3 (intercellular adhesion molecule 3): marker via orthology, IEA based on Icam1 (Rno)
- gzm3.2 (granzyme 3, tandem duplicate 2): implicated via orthology, IEA based on CMA1 (Hsa)
- myh7bb (myosin, heavy chain 7B, cardiac muscle, beta b): implicated via orthology, IEA based on MYH7B (Hsa)
- klhl41b (kelch like family member 41b): marker via orthology, IEA based on KLHL41 (Hsa)
- cox6b1 (cytochrome c oxidase subunit 6B1): implicated via orthology, IEA based on COX12 (Sce)
- ptpn11a (protein tyrosine phosphatase non-receptor type 11a): implicated via orthology, IEA based on Ptpn11 (Mmu)
- tnnt2b (troponin T type 2b (cardiac)): implicated via orthology, IEA based on TNNT2 (Hsa)
- cox15 (cytochrome c oxidase assembly factor COX15): implicated via orthology, IEA based on COX15 (Hsa)
- tnnc1b (troponin C type 1b (slow)): implicated via orthology, IEA based on TNNC1 (Hsa)
- actb1 (actin, beta 1): implicated via orthology, IEA based on Act57B (Dme)
- tnni2b.1 (troponin I type 2b (skeletal, fast), tandem duplicate 1): implicated via orthology, IEA based on TNNI3 (Hsa)
- tnni2a.1 (troponin I type 2a (skeletal, fast), tandem duplicate 1): implicated via orthology, IEA based on TNNI3 (Hsa)
- tnni2a.3 (troponin I type 2a (skeletal, fast), tandem duplicate 3): implicated via orthology, IEA based on TNNI3 (Hsa)
- lztr1 (leucine zipper like post translational regulator 1): implicated via orthology, IEA based on LZTR1 (Hsa)
- cav1 (caveolin 1): implicated via orthology, IEA based on Cav1 (Mmu)
- smyhc3 (slow myosin heavy chain 3): implicated via orthology, IEA based on MYH7 (Hsa)
- ctsla (cathepsin La): implicated via orthology, IEA based on CTSL (Hsa)
- orai1b (ORAI calcium release-activated calcium modulator 1b): implicated via orthology, IEA based on Orai (Dme)
- timp2a (TIMP metallopeptidase inhibitor 2a): marker via orthology, IEA based on TIMP2 (Hsa)
- nras (NRAS proto-oncogene, GTPase): implicated via orthology, IEA based on Ras85D (Dme)
- edn1 (endothelin 1): marker via orthology, IEA based on Edn1 (Rno)
- si:ch73-208g10.1 (si:ch73-208g10.1): marker via orthology, IEA based on Icam1 (Rno)
- zgc:55558 (zgc:55558): implicated via orthology, IEA based on Ras85D (Dme)
- admb (adrenomedullin b): marker via orthology, IEA based on Adm (Rno)
- ace (angiotensin I converting enzyme (peptidyl-dipeptidase A) 1): implicated via orthology, IEA based on ACE (Hsa)
- mmp9 (matrix metallopeptidase 9): marker via orthology, IEA based on MMP9 (Hsa)
- capn2a (calpain 2, (m/II) large subunit a): marker via orthology, IEA based on Capn2 (Rno)
- ahr1b (aryl hydrocarbon receptor 1b): implicated via orthology, IEA based on Ahr (Rno)
- becn1 (beclin 1, autophagy related): marker via orthology, IEA based on BECN1 (Hsa)
- zgc:174855 (zgc:174855): implicated via orthology, IEA based on CTSL (Hsa)
- smyhc1 (slow myosin heavy chain 1): implicated via orthology, IEA based on MYH7 (Hsa)
- hrasb (HRas proto-oncogene, GTPase b): implicated via orthology, IEA based on Ras85D (Dme)
- ctslb.4 (ctslb.4): implicated via orthology, IEA based on CTSL (Hsa)
- tnnt2a (troponin T type 2a (cardiac)): implicated, TAS PMID:22198505 | implicated via orthology, IEA based on TNNT2 (Hsa)
- sdhda (succinate dehydrogenase complex, subunit D, integral membrane protein a): implicated via orthology, IEA based on SDH4 (Sce)
- ndufs2 (NADH:ubiquinone oxidoreductase core subunit S2): implicated via orthology, IEA based on NDUFS2 (Hsa)
- casp3b (caspase 3, apoptosis-related cysteine peptidase b): marker via orthology, IEA based on Casp3 (Rno)
- fhl1a (four and a half LIM domains 1a): marker via orthology, IEA based on FHL1 (Hsa)
- agt (angiotensinogen): implicated via orthology, IEA based on AGT (Hsa)
- klhl41a (kelch like family member 41a): marker via orthology, IEA based on KLHL41 (Hsa)
- orai2 (ORAI calcium release-activated calcium modulator 2): implicated via orthology, IEA based on Orai (Dme)
- cacnb2a (calcium voltage-gated channel auxiliary subunit beta 2a): implicated via orthology, IEA based on CACNB2 (Hsa)
- slc25a5 (solute carrier family 25 member 5): implicated via orthology, IEA based on PET9 (Sce)
- igf1rb (insulin like growth factor 1b receptor): marker via orthology, IEA based on IGF1R (Hsa)
- mypn (myopalladin): implicated via orthology, IEA based on MYPN (Hsa)
- htr2b (5-hydroxytryptamine receptor 2B): implicated via orthology, IEA based on Htr2b (Mmu)
- pepd (peptidase D): implicated via orthology, IEA based on Pepd (Mmu)
- jph2 (junctophilin 2): marker via orthology, IEA based on Jph2 (Rno)
- sco2 (synthesis of cytochrome C oxidase 2): implicated via orthology, IEA based on SCO1 (Sce), SCO2 (Hsa)
- bcl2b (BCL2 apoptosis regulator b): marker via orthology, IEA based on BCL2 (Hsa)
- ndufa7 (NADH:ubiquinone oxidoreductase subunit A7): implicated, TAS PMID:32989924
- vcla (vinculin a): implicated via orthology, IEA based on VCL (Hsa)
- slc25a4 (solute carrier family 25 member 4): implicated via orthology, IEA based on PET9 (Sce), SLC25A4 (Hsa)
- cav3 (caveolin 3): implicated via orthology, IEA based on Cav3 (Mmu)
- si:dkey-251i10.1 (si:dkey-251i10.1): implicated via orthology, IEA based on PET9 (Sce)
- xirp1 (xin actin binding repeat containing 1): implicated via orthology, IEA based on Xirp1 (Mmu)
- fhl1b (four and a half LIM domains 1b): marker via orthology, IEA based on FHL1 (Hsa)
- timp2b (TIMP metallopeptidase inhibitor 2b): marker via orthology, IEA based on TIMP2 (Hsa)
- gtpbp3 (GTP binding protein 3, mitochondrial): implicated, TAS (zf2239) PMID:30916346
- erbb2 (erb-b2 receptor tyrosine kinase 2): implicated via orthology, IEA based on Erbb2 (Rno)
- map1lc3a (microtubule-associated protein 1 light chain 3 alpha): marker via orthology, IEA based on MAP1LC3A (Hsa)
- hmox1a (heme oxygenase 1a): marker via orthology, IEA based on Hmox1 (Rno)
- stim1a (stromal interaction molecule 1a): implicated via orthology, IEA based on Stim (Dme)
- cacnb2b (calcium voltage-gated channel auxiliary subunit beta 2b): implicated via orthology, IEA based on CACNB2 (Hsa)
- casp3a (caspase 3, apoptosis-related cysteine peptidase a): marker via orthology, IEA based on Casp3 (Rno)
- lamp2 (lysosome associated membrane protein 2): implicated via orthology, IEA based on LAMP2 (Hsa)
- smyhc2 (slow myosin heavy chain 2): implicated via orthology, IEA based on MYH7 (Hsa)
- hrasa (HRas proto-oncogene, GTPase a): implicated via orthology, IEA based on Ras85D (Dme)
- cacna1c (calcium voltage-gated channel subunit alpha1 C): implicated via orthology, IEA based on CACNA1C (Hsa)
- zgc:174154 (zgc:174154): implicated via orthology, IEA based on CTSL (Hsa)
- ctsl.1 (cathepsin L.1): implicated via orthology, IEA based on CTSL (Hsa)
- tnnt2c (troponin T2c, cardiac): implicated via orthology, IEA based on TNNT2 (Hsa)
- pkd1b (polycystic kidney disease 1b): implicated via orthology, IEA based on Pkd1 (Mmu)
- myh7l (myosin heavy chain 7-like): implicated via orthology, IEA based on MYH7 (Hsa)
- igf1ra (insulin like growth factor 1a receptor): marker via orthology, IEA based on IGF1R (Hsa)
- dre-mir-451a (microRNA 451a): marker via orthology, IEA based on MIR451A (Hsa)
- dspa (desmoplakin a): marker via orthology, IEA based on DSP (Hsa)
- ctslb (cathepsin Lb): implicated via orthology, IEA based on CTSL (Hsa)
- trmt5 (tRNA methyltransferase 5): implicated via orthology, IEA based on TRM5 (Sce)
- sdhdb (succinate dehydrogenase complex, subunit D, integral membrane protein b): implicated via orthology, IEA based on SDH4 (Sce)
- wdr1 (WD repeat domain 1): implicated via orthology, IEA based on AIP1 (Sce)
- zgc:174153 (zgc:174153): implicated via orthology, IEA based on CTSL (Hsa)
- mmp2 (matrix metallopeptidase 2): marker via orthology, IEA based on MMP2 (Hsa)
- ace2 (angiotensin converting enzyme 2): marker via orthology, IEA based on ACE2 (Hsa)
- capn2l (calpain 2, (m/II) large subunit, like): marker via orthology, IEA based on Capn2 (Rno)
- slc25a6 (solute carrier family 25 member 6): implicated via orthology, IEA based on PET9 (Sce)
- nmnat2 (nicotinamide nucleotide adenylyltransferase 2): marker via orthology, IEA based on Nmnat2 (Rno)

Further genes annotated to more specific terms (55):
acad9, acta1a, acta1b, actc1a, actc1b, actc2, acte1, alpk3a, alpk3b, calm3a, calm3b, coa5, coa6, corin, fhod3a, fhod3b, flnca, flncb, fnip1, klhl24a, klhl24b, myh6, myhb, myhc4, myhz1.1,
myhz1.1l, myhz1.2, myhz1.3, myhz2, myl10, myl13, myl2a, myl2b, myl7, myl9a, myl9b, mylpfa, mylpfb, myo6a, myo6b, myoz2a, myoz2b, nexn, pln1, prkag2a, prkag2b, tcap, tnnt2e, tpm1, tpma,
trim63a, trim63b, ttn.1, ttn.2, zmp:0000000930

Identifier: DOID:11984
Synonyms: hypertrophic cardiomyopathies; hypertrophic obstructive cardiomyopathies; hypertrophic obstructive cardiomyopathy
Parent terms: is a intrinsic cardiomyopathy; is a subvalvular aortic stenosis
Child terms with annotated genes: COX deficiency, infantile mitochondrial myopathy (4); immunodeficiency 93 (1); familial hypertrophic cardiomyopathy (74); nuclear type mitochondrial complex I deficiency 20 (1)
